GO term: troponin I binding
Species: Canis lupus familiaris
Database: Gene Ontology annotations
Description: Binding to troponin I, the inhibitory subunit of the troponin complex.
Identifier: GO:0031013
Parent terms: is a cytoskeletal protein binding
Aspect: molecular function
Evidence codes: IBA biological aspect of ancestor; IEA electronic annotation

Genes annotated directly (3):
- TNNC1 (troponin C1, slow skeletal and cardiac type): enables, IEA
- TNNT2 (troponin T2, cardiac type): enables, IBA; IEA
- TNNT3 (troponin T3, fast skeletal type): enables, IBA; IEA
